CHiP ZFX-18555785 (part 2 of 2)
Mus musculus, Enrichr library ESCAPE

Study: PMID:18555785
Set type: gene sets from embryonic stem cell studies: binding targets, perturbation responses, interactions and screen hits
Resource: http://www.maayanlab.net/ESCAPE/

Genes, continued:
Snx14, Prss44, Slc35b2, Atp5mk, Cnot7, Rnf44, Prkar2b, Clint1, Baz1b, Eif3a, Ctsb, Pla2g15, B430319F04Rik, Nt5c3b, Hps6, Ahcyl1, Tmem121, Zkscan8, Rwdd2b, Carnmt1, Rft1, Cox8a, Lztr1, Zkscan3, Rprm,
Arl5a, Klf15, Akip1, Rad1, Fam32a, Stk31, Tmc6, Ints6, B3galt4, Rars1, Whamm, Zmym1, Srrm2, Asb3, Zcchc3, Eif2b5, Atf2, Bik, Sdad1, Sf1, Mpdz, Nipa1, Ccs, Serf2, Usp22,
Xpo7, Mdn1, Eloa, Snrpa1, Ankrd11, Yipf4, Mbd3, Nalcn, Slc3a2, Dido1, Kpna4, BC010304, Cfap20dc, Med28, Dnttip1, Lrrc47, Rad50, Atf1, Zc3hav1, Tmem94, BC057893, Atp5f1b, Gmds, Gatad1, Tmem50b,
Sac3d1, Lefty2, Gtpbp8, Cops8, Terb1, Flot2, Zmynd12, Mrps6, Fmr1, Tars3, R3hdm1, Slc26a2, Glrx2, Usp10, Vill, Perp, Glyr1, A630054L15RIK, Atraid, Khdrbs1, SFRS10, Arrdc2, Cep68, Dnajb1, Lman2,
Pds5a, Cggbp1, Fhod3, Nlgn2, Spaca1, Rbm17, Ctdsp1, Zfx, Ubiad1, Trmt1l, Nrip1, Cdk1, Tmem147, Nlrx1, Bag5, Rnf215, Furin, Susd6, Usp3, Robo4, Rhot2, Spata2, Mmp11, Ubap2, Cox5a,
Slc35e2, Msmo1, Mreg, Urah, Rpl7, Slc25a25, Adck5, Cacfd1, Spout1, Cyba, Manf, Rab14, Nr2f6, Anxa7, Snapc2, Vsig2, Chd9, Ticrr, Tubb5, Atp5mf, Haus6, Prpf8, H2ac15, Psmb2, Tcf12,
Kpna6, Fam133b, Cers5, Irf2bp1, Trafd1, Pabpc6, Lims1, Hspa9, Srsf6, Serp1, 2510002D24Rik, Fanca, Zfp26, Tmem33, Mplkip, Smndc1, Mib2, Efemp2, Rfxap, C130074G19Rik, Eef1a1, Gldc, Bcl2l1, Fam204a, Zfp423,
Hmgxb4, Arglu1, Hat1, H2bc9, Rnps1, Tbc1d12, Hmgn1, Prkar2a, Mtdh, Ikbkg, Cndp2, Tnrc6b, Kansl1, Cep72, Sppl2a, Crtap, Wtap, H1f5, Arl8a, AK129341, Bag2, Pomt1, Kansl3, Nudt4, Fam98b,
Psmc3, Xrcc1, Acat1, Fgf22, Pdrg1, Senp1, Mims1, Dusp7, Nckipsd, Snrpd1, Arhgap33os, 1700018B08Rik, Nfxl1, Rhbdd2, Dld, BC027231, Ift81, Ccdc86, Eif2ak4, Dnajc28, Kifc3, Nkiras2, Lap3, Slc25a42, Fau,
Larp4b, Uprt, Rab22a, Zwilch, Kdm4a, Rxylt1, Psmc4, Adpgk, Wrn, Msl3, Birc3, Mob1a, Ppp3cb, Lrrc3, Rps12, Rnf113a2, Polr1has, Endog, Lipt1, Zfp46, Ndfip1, Zmat3, Tns3, Chic2, 2310022B05Rik,
Asns, Rnf146, Tcl1, AW146020, Rpl24, Tada2a, Phospho2, Slc4a7, Xrn2, Ctsa, Cyfip2, Eef2kmt, Swi5, Map2k4, Ubxn4, Rps5, Abra, Gna12, Commd1, 9530068E07Rik, Rplp2, Cdcp1, Spryd7, Rbck1, Ccm2,
B4galt1, Hspbap1, Atf4, Tesmin, Rnf115, Miso1, St6galnac6, Pym1, Cmtr1, Tssk6, Nfkbil1, Lonp2, H1f2, Glo1, Scyl1, Eif5a, Tsen15, Fhip1b, Mcfd2, Fto, Zfp239, Akt1, Adarb1, Sec62, Cttn,
H3c11, Dstn, Zfp335, Atp11b, Il23a, Sptbn4, B9d1, Dffb, Papola, Arhgdia, Lyl1, Cbx7, Tdp2, Sfswap, Elavl2, Atp6v0b, Alg8, Nfya, Sulf2, Dynlrb1, Anks3, Srsf2, Rabac1, C78339, Pskh1,
SIP1, Slc15a4, Ppm1a, Ctsl, Ythdf3, Pcbp2, Rxra, Glul, Sfrp5, Dnaaf5, Kat14, Ccdc34, Slc25a5, Uxs1, Strada, Ube2j1, Zdhhc5, Naa30, Camsap2, Cks2, Tardbp, Itpkc, Vangl1, Kctd18, Zdhhc4,
Natd1, Tbc1d20, Thoc7, Psmc6, Prr3, Qprt, Inhbb, Slc25a36, Acbd3, Mterf4, Cuedc1, Lpp, Gab1, Esrrb, Traf7, Cdca7l, Kdm4c, Nol11, Elovl4, Zfand6, Fbxw2, Atg101, Mrpl37, Rdh14, Nin,
Jund, Rbm41, Eprs1, Gtf2a2, Dhfr, Srf, Cnot9, C80008, Entpd2, Cpped1, Adprm, AA960436, Syn2, Stx3, Ubl3, C1rl, Rnpep, Macroh2a1, Farp2, Chchd6, Arf4, Icam4, Srsf10, Igf2bp2, Atl2,
Clptm1, Cibar1, Eif4a3, Gnpda2, Sfi1, Dhx9, Ube2i, Ttc9c, Elp1, Stx12, Tvp23b, Tdrd12, Coasy, Taf15, Zcrb1, Zcchc7, Dicer1, Inpp5f, Crot, Zc3h18, Ccar1, Ccni, Smpd4, Zfp263, Pi4k2b,
Aktip, Cbfb, Nol7, Utp3, Rps16, Ddx5, 6030443O07RIK, Mllt11, Cwc15, Tfg, Cops7b, Abhd17b, Cnot11, Xpo5, Ndufa8, Stard3nl, Dync1li2, Ahcy, Rsrc1, Slc25a33, St14, Arf5, Kpnb1, Zfp638, Ppp1r15b,
Fip1l1, Rpl15, Mettl4, Adam19, Slc30a5, Dtd2, Amfr, Zfp664, Rp2, Rrn3, Sapcd2, Taf12, Slc27a3, 2310057M21Rik, Rnf10, Rwdd1, Tbrg4, Rbmxl1, Atp2a2, Ube2o, Me2, Espn, Hspa5, Zfp386, Bcl7b,
Ppp5c, Rabep1, Dpm2, Mpi, Rbfox2, Atad1, Mad2l1, Eif2s1, Kcnk1, Lipt2, Psmd14, Gosr1, Ark2n, Tmem168, Atrip, Msto1, Rtl6, Sfpq, Sephs2, Mettl3, Slc30a9, Srsf1, Ube2l3, Niban2, Btbd6,
Ubxn2a, Tdrd3, Klhl21, Dgcr8, Eef2, Rps21, Ppp1r16a, Rrp1b, Atg14, Mrps26, Ttc21b, Mettl23, Fam162a, Pus10, Ninl, Ino80, Syce2, Tmem184b, Lamb2, Eif4g1, Tm7sf3, Cimap1a, AI842396, Rbak, Mppe1,
Tmem185b, Gtf3a, Rsl1d1, Cbx6, Slc25a21, Ccdc172, Lsm6, Chpf, Pou5f1, Atp6v1g1, Ube2b, Ldhb, Sdr39u1, Syngr1, Mrpl17, Aig1, Map3k3, Arl14ep, Fam234a, Flii, Szrd1, Gpt2, Gpcpd1, Syngr2, Serpinb6a,
Dzip3, Polr3h, Ndufa6, Tubgcp5, Ttc33, Aup1, Scoc, Skp2, Tmc4, Chst10, Chst14, Fbxo38, Aunip, Rps27, Pdxp, 40246, Hdgfl2, Pafah1b2, Ptk7, Grcc10, Dnal1, Hnrnpa2b1, Schip1, Ltb4r2, Gna13,
Gxylt1, LOC380687, Lrrc14, Zdhhc16, Ptpn11, Pkd1, Nup214, Apex2, Ntan1, Ddx28, Lrrc45, Rhot1, Asf1b, Ppp3r1, Chmp4b, Vangl2, Trim7, Ccdc181, Hspa4, Galm, Zbtb1, Ogfod3, Abhd10, Far1, Ccna2,
Ubn2, Sohlh2, Zfp692, Stc2, Dcaf8, Tspyl1, Zfand4, Zbtb21, Sgf29, Prss41, Sumf1, Cox6c, Rpgr, Pmpca, Gaa, Psmd7, Acox1, Tcaim, Tob1, Tnks, Acbd6, Amigo1, Supt6, Trim35, Fam228b,
Cdc42, Zswim4, Trmt11, Carm1, Ireb2, Tlcd3a, Uimc1, Ankrd28, Fam91a1, Zfp12, Mybbp1a, Txnl1, Dnajb6, Boc, Cables2, Sf3a3, Sem1, Spg7, Seh1l, Dusp11, Rbks, BC031853, Dis3l2, Ranbp2, ORF61,
Hace1, Eef1d, Mcmbp, Ndufa10, Zfp653, AI481105, Trpc4ap, Mybl1, Sdhd, Celf1, Ccnl1, Patj, Slc11a2, Tbk1, Rapgef6, Rpl10a, Ralgps2, BC020002, Zranb2, Rimklb, Tent2, Wbp11, Trim25, Psat1, AI480556,
Rab11fip5, Slc49a4, Dusp16, E4f1, Fes, Tefm, Txnrd1, Ralbp1, Smpd1, Ddb2, Arrdc1, Dnm1l, Pgpep1, Luc7l, 40423, Fbln1, Degs1, Manbal, Frs2, Bap1, Rras2, Ube2m, Btbd7, Zfp438, Sptan1,
Ntpcr, Zbtb7a, Scmh1, Zfp706, Zfp2, Foxn2, Slc18a1, Get4, Usp5, Glt8d1, Tns2, Aggf1, Actr1a, Asph, Dnajc18, Wdfy1, Tcf15, Zfp367, Fkbp3, Klhl22, Lmln, Rab24, Fbxl18, Snrpe, Prcc,
Dlst, BC038286, Tomm6, Arl6ip1, Kpna3, Rps6ka2, Arfgap2, Nxf1, Foxm1, Mrpl50, Dennd11, Smim7, Dnd1, Irag2, Cyb5d2, Brms1l, Rcn2, Rplp1, Gnpat, Skic8, Gnl2, Renbp, Ptpa, Glrx5, Rbm42,
Hikeshi, Golga5, Thoc3, Cry1, Sucla2, Pkp3, Txn2, Jak1, 40245, Gsk3a, Bid, Prph2, Prpf4b, Cers1, Nr2c2ap, Rnf227, Naxe, Yars2, Zfp106, Mtpap, Snrpb, Tcp11l1, Znhit1, Gpr107, Csnk2a2,
Mgat2, Supt16, Pum1, Speg, Dgcr2, Eaf1, Nemf, Pdcd2, R3hdm4, Hnrnpab, Map4, Zcwpw1, Mocos, Zbtb44, Arfip2, Mcm3ap, G0s2, Cfap36, Rbbp4, Atg4c, Vps37a, Mars2, AI847670, Fis1, Zfp358,
Topbp1, Trnau1ap, Prkcsh, Mpv17l, Ago2, Ss18, Eng, Khsrp, Rfk, Zfp346, Pop7, Leng9, Zhx1, Kmt2c, Rad51, Acads, Zgpat, 1810055G02Rik, Cpeb1, Znrf3, Alg9, Diaph3, Apc, Uqcrfs1, Palb2,
Hp1bp3, Ppp2ca, Rtcb, Cgrrf1, Hip1r, Nudc, Ak3, Slc25a28, Prps1l3, Usp45, AI449175, Nudt19, Ntn3, P2ry1, Ror2, Ambra1, Cd320, Cldn3, Lypla1, Git1, Ankrd40, Vps4a, Tpra1, Letm1, Cdk2ap2,
Dexi, Raver1, Zfp334, Kiz, Tor2a, Plk4, Fkbp9, Psmd2, Slc9a8, Eppk1, Eef1e1, Smo, Smox, Foxj3, Zswim3, Fam241a, Tpr, Asic3, Cpsf2, Bend5, AI450540, Glt1d1, Ehmt1, Dcaf10, Aamp, Vbp1,
Srp19, Agbl5, Etv5, Fpgs, Dcaf1, Fkrp, Fbxl9, Rnf103, Rpl37, Mat2b, Rmi2, Crppa, Tmem45a, Rab34, Asf1a, Cenpc1, Pex6, Syf2, Rex1bd, Cep95, Dgke, Mcph1, Tpp2, Adck2, Gde1,
Dync2i1, BC029169, Trappc13, Paqr9, AA673488, Chchd4, Zbtb41, Fmc1, Sin3b, Fbxo34, Med19, Ilrun, Leng1, Dnaja2, Ccnt2, Srsf12, Adamtsl1, Sestd1, Tbc1d9, Map2k5, C1galt1c1, Hsd17b12, Ep400, Irak2, Atxn7l3b,
Ints2, Agps, Nsd1, Atg2a, Exoc4, Npepl1, Ydjc, Mmp23, Glg1, Zfp566, Kctd13, Rps18, Thap3, Cct5, Cisd1, Ppt2, Brd2, Uvssa, Ranbp17, Bclaf1, Fbxl4, Zfp64, Hsp90aa1, Dars2, Psip1,
Itgb1, Sugp2, Arl8b, Gtpbp1, Tom1, H6pd, Fam216a, Trim65, Bmp8b, Sf3a1, Atad2, Gnl3, Cnnm3, Mark2, Cyct, Nop2, Thnsl1, Pebp1, Scaf4, Dgat1, Rab5b, Sephs1, Ehhadh, D2hgdh, Itga5,
Klf2, Mtpn, Bcas2, Sod2, Keap1, Efs, Zfp275, Fnbp1, Mybl2, Denr, Tnfsfm13, Arid1a, Gak, Aven, Pycr3, Zfp354c, Atp6v0a2, Lrp10, Clec14a, Sf3a2, Brwd1, Med4, Pwwp3a, Gm1070, Hook1,
Mon1a, Angel2, Fxr2, Rab28, Kcnk7, Hexa, Poli, B3glct, Tmf1, Zfp668, Mthfd2l, Ngly1, Chtop, Sox30, Rpl22, Cracr2b, Fndc4, Mkrn2, Klhl42, Map4k3, Fkbpl, Tkt, Rpl32, Pias1, Mthfd1l,
Erh, Kif5b, P2rx2, Cadps, Ina, Surf4, Cerkl, Vash2, Tfrc, Tm2d2, Tsc2, Abcb4, Zyg11b, Ube3a, Dag1, Brpf3, Ankle2, B4galt4, Aarsd1, Slc39a4, Zdhhc17, Arfgap1, Plpp1, Naa16, Hr,
Igf2bp1, Steap2, Abce1, Vcpkmt, Tmem117, Eif3i, Terf2, Zfp704, Haus4, Gtpbp2, Sos1, Copg2, Tmem201, 40428, Mier3, Mrpl3, Dele1, Ppif, Mtch2, Trim72, Eea1, Atp5f1c, Nub1, Vcp, Eif4a2,
St7l, Tob2, Cln6, Trim44, Noa1, Rpl23a, Srprb, Bag3, Ulk1, Polr2c, Gpr150, Crk, 40436, Itch, Stam2, Asb6, Eeig1, Cdca7, Dhps, Ndufs2, Hif1a, Brme1, Mlh3, Ogdh, LOC622665,
Rpl12, Ska2, Slc29a3, Tmem41a, Cep63, Anapc11, Tmed8, Wee1, Poldip2, Fasn, Mrps15, Cfl1, Spag7, Rtca, Snai3, Sirt2, Ttc32, Tmx4, Bltp2, Sun1, Irf3, Dnajc8, Letm2, Arhgef40, Zfp11,
Srp68, Rab2a, Aldh5a1, Cops7a, Npepps, Mis12, H4c16, Epop, C1ql1, Fxr1, Or2i1, Tmem17, Slc25a3, Fuca1, F2, Nek9, Cox18, Sycp1, Slc25a4, St6galnac2, Klhl34, Aldh16a1, AI480653, Pnpla8, Paics,
Csnk2b, Anp32e, Rev1, Porcn, Lgr4, Enkd1, Ipo7, Uhmk1, Akr1b1, Thap4, Smad4, Unc50, Coro1b, Cdkn1c, Mcm5, Trim52, G6pc3, Ankrd27, Fahd1, Zfp523, Uqcr10, Mtrf1l, Nop9, Lman1, Prdx6,
Junb, Coprs, Scaper, Rpl30, Arl6ip6, Lgalsl, Nckap1, Ncor2, Gorasp1, Crebbp, Iqce, Evpl, Efr3a, Mak16, Txndc5, Zfp280b, Zfp326, Cyb5r2, Mapkapk3, Zbtb39, Rufy1, Mef2d, Clpp, Ptcd3, Adsl,
Nln, Nae1, Acad8, Rpl29, Sec14l4, Klhl11, Ugdh, Zfp219, Rps20, AW061290, 3110001I22RIK, Tmem106c, Anapc1, Hsp90b1, Trip13, Prdx3, Ubap2l, C2cd2, Zfp799, Nr1h3, Rpl27a, Tmem38b, Slc27a4, Ltc4s, Nap1l4,
Ppp1r3f, Gpx7, Stk26, Marcksl1, Usp9x, Errfi1, Mrpl12, Mpp1, Nectin3, Ybx3, Mtfr1, Dynll2, Rpusd2, Clpx, Nsmf, Fbxo25, Grsf1, Etaa1, Fbxo4, Thumpd1, Psmd11, Mta1, A4galt, Swap70, Gmnn,
Cstb, Mrps18a, Brd1, 5730455P16Rik, Samd10, Ckap2l, Zbtb40, Rgmb, Pdxdc1, Cmtm3, Spata6, Ankrd13d, Brca2, Frmd6, Ece2, Casp6, Dclk2, Rrp8, Fbxo45, Pced1a, Gng11, Srd5a3, Hdac11, Stk38l, Eps15l1,
Dtl, Snrpa, Top2b, Bcl7c, Tex12, Urgcp, 40239, Appbp2, Zdhhc20, Sigirr, Evl, Ptms, H3c8, Pip4p2, Pank2, Ip6k1, Foxh1, Dstyk, Dis3, Ccdc117, Bfsp1, Pex7, Nt5c3, Ntmt1, Erap1,
Nsrp1, Prpf19, Clspn, Dek, Dtx3, St3gal5, Bpnt2, Zfp316, Capns1, Bok, Lonp1, Metap2, Aga, Echdc3, Parp1, Sod1, Hnrnpul1, Mlycd, Pacs2, Mcat, Pus3, Tram1l1, Fbxw5, Nfyb, Pcmt1,
Dnajb9, Syndig1l, Brd8, Srsf7, Elavl1, Dtwd2, Ndufb10, Rpp25, Ythdf1, Dip2a, Prkar1a, Pklr, Ermp1, Nup50, Paip1, Ift52, Ccny, Glrx3, Prmt2ip, Lsm8, Ly6g6d, Cdc42se2, Blm, Maf1, Tbca,
Rbm7, Nxn, Prelid3b, Btaf1, Cacul1, Ing4, Tmem127, Mgat3, Tacc3, Zswim8, Zfp410, Tacc1, Tspan3, Med17, Nelfb, Rab11b, Trmt10c, Rpe, Slc16a3, Mtmr12, Myo5a, 3110009E18Rik, D330037H05RIK, Fbxo6, Tex261,
BC038925, Dixdc1, Elmo3, Cenps, Smg6, Fbxw8, Mrps2, Retsat, Suv39h2, Coa3, Sidt2, Dnajb4, Bri3, Gorasp2, Thap1, Trpc1, Grwd1, Klhl23, Ankrd46, Tamalin, Zfp3, Nucks1, Rnf11, Oxa1l, Atp1b3,
1110004F10Rik, Zfp574, Setd5, Itm2b, AK122525, Dars1, Ostc, Hnrnpr, Vav1, Sema4d, Capn7, Mrpl38, Ppid, Pycr2, Usp7, Pxn, Ssu72, Cul5, Nhej1, Smg5, Rad51d, Nmd3, Mtg2, Ywhab, Zbtb26,
Ptdss1, Tm9sf2, Zfp607b, Fut2b, Bbs2, Rnf4, Pros1, Lsm11, Pkn2, Dse, Use1, Blvra, Gnaq, Wdr3, Ubxn1, Stat3, Znrf2, Ncs1, Tor3a, Fnip1, Vps26a, Dmrt1, Atn1, Il17d, Pnrc2,
Txndc11, Hars2, Mzf1, Rnf8, Smad5, Smc1b, Ogfr, Arhgap17, Washc4, Cryzl1, BC003331, Nmnat1, Kdelr1, Skp1, Oaz1, Tsc22d4, Gucy1a2, Kctd5, Scyl3, Oma1, Tceanc2, Manba, Gar1, Pi4k2a, Sarnp,
Tmem14a, Lztfl1, BC003993, Ranbp3, B4galt6, G3bp1, Cyp2r1, Slc47a1, Abhd17c, Zfp532, Ppp6c, Ddx42, Tbl1xr1, Rcbtb2, Opa1, Hdhd5, Vps51, Wdr93, Cltc, Scaf11, Nono, Calhm6, Zfp553, Fbxo9, Ddx54,
Zfp422, Arf6, Maco1, Pip4k2b, Txnl4a, Eif3j1, Snrnp70, Chrac1, Fubp3, Klhdc3, Ddx11, Shcbp1l, Ist1, Tspan32, Clk4, Iffo1, Dlat, Cdv3, Rpl18a, Tigd2, Smu1, Tia1, Ddb1, Mrpl57, Coq2,
Clk1, H1f1, Ccdc106, Clasrp, Rps2, Cr1l, Ccdc124, Galk1, Mavs, Crebzf, AK3L1, Ilkap, Atp9b, Tmprss12, Ebpl, Cox7a1, Romo1, Spart, Agfg2, Sgpp1, Sspn, Tbc1d10a, Plod3, Tlnrd1, Gins2,
Cenpn, Acaa1a, Tbcel, Usp8, Fam25a, Acly, Ankrd54, Gbx2, Cd81, Kpna2, Lsm10, Zfp28, Khdc4, Dmwd, Zkscan1, Ebna1bp2, Zfp688, Mrpl44, Cks1b, Cnbp, Copb1, Phf14, Foxo1, Actb, Rragb,
Ube2g1, Shprh, Vps11, Dennd1a, Ralgps1, Ndufab1, Atg2b, Uqcrc1, Ube2n, Adcy7, Lnpk, Uqcrq, Ruvbl2, Tmem64, Irak1, Zbed4, Zfp612, AI316807, BC030867, Pim3, AA881470, Mmadhc, Acot2, Slain1, Tprkb,
Mtx2, Dym, Hspa13, Fam107b, Trim27, Zfand5, Slc25a11, Cnih1, Ddx20, Ubac1, Cdkn2b, Atp6v0e, Cers2, Bri3bp, Chmp3, Faim, Upf1, Ubb, Pten
